urofacial syndrome
Caenorhabditis elegans, Alliance of Genome Resources disease annotations

A syndrome that is characterized by inverted facial expressions in association with a severe and early-onset form of dysfunctional urinary voiding.

Identifier: DOID:0050816
Synonyms: hydronephrosis-inverted smile; hydronephrosis with peculiar facial expression; Inverted smile and occult neuropathic bladder; inverted smile-neurogenic bladder; Ochoa syndrome; partial facial palsy with urinary abnormalities
Parent terms: is a autosomal recessive disease; is a urinary system disease; is a syndrome; is a Facies
Evidence codes: IEA electronic annotation

Associated genes (1):
- sma-10 (Leucine-rich repeats and immunoglobulin-like domains protein sma-10): implicated via orthology, IEA based on LRIG2 (Hsa)
